abnormal abdominal fat pad morphology
Mus musculus, Mouse Genome Informatics, Mammalian Phenotype annotations of single-gene genotypes

any structural anomaly of the encapsulated adipose tissue in the abdomen

Identifier: MP:0000010
Synonyms: abnormal abdominal fat depot morphology
Parent terms: is a abnormal fat pad morphology
Child terms with annotated genes: abnormal gonadal fat pad morphology (78); abnormal inguinal fat pad morphology (69); abnormal retroperitoneal fat pad morphology (43); abnormal epididymal fat pad morphology (124); abnormal uterine fat pad morphology (11); abnormal renal fat pad morphology (20); abnormal mesenteric fat pad morphology (24); increased abdominal fat pad weight (14); decreased abdominal fat pad weight (10); abnormal omental fat pad morphology (3)

Genes whose perturbation gives this phenotype (23):
- Terf2ip (telomeric repeat binding factor 2, interacting protein): Terf2ip<tm1.2Tdl>/Terf2ip<tm1.2Tdl> PMID:23791522
- Fstl3 (follistatin-like 3): Fstl3<tm1Alsc>/Fstl3<tm1Alsc> PMID:17229845
- Npy6r (neuropeptide Y receptor Y6): Npy6r<tm1Hhzg>/Npy6r<tm1Hhzg> PMID:24411939
- Psip1 (PC4 and SFRS1 interacting protein 1): Psip1<Gt(betageo)1Hgs>/Psip1<Gt(betageo)1Hgs> PMID:16980622
- Hsd11b1 (hydroxysteroid 11-beta dehydrogenase 1): Hsd11b1<tm1Yko>/Hsd11b1<tm1Yko> PMID:15047607
- Retsat (retinol saturase (all trans retinol 13,14 reductase)): Retsat<tm1Kpal>/Retsat<tm1Kpal> PMID:19940255
- Adipor2 (adiponectin receptor 2): Adipor2<tm1Dgen>/Adipor2<tm1Dgen> PMID:17327425
- Plscr3 (phospholipid scramblase 3): Plscr3<tm1Sims>/Plscr3<tm1Sims> PMID:15328404
- Ad (adult obesity and diabetes): Ad/Ad<+> PMID:420754
- Adrm1 (adhesion regulating molecule 1 26S proteasome ubiquitin receptor): Adrm1<Gt(OST128063)Lex>/Adrm1<Gt(OST128063)Lex> PMID:21048919
- Lipe (lipase E, hormone sensitive type): Lipe<tm1Gam>/Lipe<tm1Gam> PMID:11316346
- Lhcgr (luteinizing hormone/choriogonadotropin receptor): Lhcgr<tm1Zmlei>/Lhcgr<tm1Zmlei> PMID:11145749
- Pitpna (phosphatidylinositol transfer protein, alpha): Pitpna<tm1Vab>/Pitpna<tm1Vab> PMID:12788952; Pitpna<Gt(OST1152)Lex>/Pitpna<Gt(OST1152)Lex> PMID:12788952
- Npr3 (natriuretic peptide receptor 3): Npr3<lgj>/Npr3<lgj> PMID:10468599; Npr3<lgj-2J>/Npr3<lgj-2J> PMID:10468599; Npr3<stri>/Npr3<stri> PMID:10468599
- Adipoq (adiponectin, C1Q and collagen domain containing): Adipoq<tm1Ish>/Adipoq<tm1Ish> PMID:23684624
- Fshr (follicle stimulating hormone receptor): Fshr<tm1Saco>/Fshr<tm1Saco> PMID:11089565
- Clcn3 (chloride channel, voltage-sensitive 3): Clcn3<tm1Lamb>/Clcn3<tm1Lamb> PMID:12470859
- Atxn2 (ataxin 2): Atxn2<tm1Plt>/Atxn2<tm1Plt> PMID:16293225
- Zeb1 (zinc finger E-box binding homeobox 1): Zeb1<Tw>/Zeb1<+> PMID:13539273
- Csf2 (colony stimulating factor 2 (granulocyte-macrophage)): Csf2<tm1Mlg>/Csf2<tm1Mlg> PMID:16276414
- Opa3 (optic atrophy 3): Opa3<m1Votr>/Opa3<m1Votr> PMID:18222992
- Agpat2 (1-acylglycerol-3-phosphate O-acyltransferase 2): Agpat2<tm1Garg>/Agpat2<tm1Garg> PMID:19187773
- Bbs2 (Bardet-Biedl syndrome 2): Bbs2<tm1Vcs>/Bbs2<tm1Vcs> PMID:15539463

Further genes annotated to more specific terms (223):
Apol6 Slc5a10 Agtrap Hint2 Nos3 Cyth3 Tsn Itprid2 Ucp3 Dnm3os Npy1r Rbm38 Adig Sh3pxd2b Wdr13 Prkab1 Trpv1 Or4m1 Serpina3c Tlr5 Prxl2a Rcan2 Atp5if1 Npffr2 Dhcr24
Retnlb Cdkn1a Ptpn11 Alkal2 Zfp467 Clec2h Il1r1 Cyp4x1 Plvap Osmr Tlr2 Cidec Pomc Rbl1 Eif4ebp1 Adrb2 Ffar3 Chrm3 Pparg Serpina12 Eif4h Tmem18 Angptl3 Gt(ROSA)26Sor C1qtnf1
Plin3 Ceacam2 Rmi1 Maf1 Plekhn1 Esr1 Phf2 Tnn Asap1 Wrn Hdc Ccdc92 Gnas Sprtn Mbd5 Lmna Lgals12 Bag3 Drd2 Mmp19 Mlxipl Ace Bcat2 Esrra Lipa
Aqp7 Pnpla2 Sik3 C1qtnf2 Coprs Slc2a4 Ccny Dusp1 Rps6kb1 Arv1 Tbc1d4 Gpd2 Lncenc1 Nr2c2 G0s2 Plaat3 Fabp2 Adrb3 Sra1 Pck1 Agtr2 Cebpb Pcsk1 Ppard Brd2
Npc1 Mstn Alkbh7 Zg16 Serpine1 Cdkn1b Trp53inp1 Pik3r1 Vgf Gfra2 Ppargc1b Vldlr Pde3b Fhip2b Ppara Ap1s2 Sirt7 Lepr Ccl2 Mpzl3 Kbtbd2 Apoe Gpr12 Prdx3 C1ql4
Plin2 Acot13 Ppargc1a Abhd11 Mss51 a Fgf21 Id2 Lpin2 Cspg4 Atp6ap2 Selenom Unc5c Prlr Pon3 Lep Pik3c2g Cav1 Tlr4 Arrdc3 Tnks Slc30a5 Hif1an Ghr Iah1
Gdf15 Ptpn1 Nucks1 Brs3 Sirt1 Rxfp4 Kmt2b Mc4r Ehd2 Kdm3a Pla2g1b Pnrc2 Slc27a5 Acer1 Klf3 Ank2 Fmo5 Dmd Ntrk2 Htr2c Rapgef3 Leprot Mfap2 Npy5r Pttg1
Agt Sgms2 Gcgr Actb Gng3 Mapk8 Dok1 Aida Samd4 Prmt7 Lgr4 Cebpa Ncoa3 Fto Lpin1 Cdkal1 Prlh Insig1 Ncor1 Pgf Nr1h4 Prcp Crbn Cyp19a1 Prdx5
Sertad2 Bub1b Trib1 Gpr61 Akr1b7 Ncor2 Cebpd Oma1 Cbl Bscl2 Pyy Asah1 Thra Agpat1 Vcpip1 Mtfmt Gpam Kcnj11 Rln3 Socs2 Plin1 Bbs12 Ppp1r3g
